# regulation of cardiac muscle contraction

Organism: Macaca mulatta
Source: Gene Ontology annotations
Aspect: biological process
Evidence codes: IBA biological aspect of ancestor; IEA electronic annotation

Any process that modulates the frequency, rate or extent of cardiac muscle contraction.

Genes annotated directly (1):
- RNF207 (ring finger protein 207): involved in, IBA

Genes annotated directly: involved in, IEA (14):
ADRA1A, ADRA1B, ANK2, BMP10, CALM3, CAV3, EHD3, FPGT, GJA5, HCN4, P2RX4, RYR2, SCN10A, SMAD7

Further genes annotated to more specific terms (34):
CASQ2, ATP2A2, FKBP1B, JPH4, SCN5A, ADRB2, CTNNA3, RANGRF, ATP1B1, FKBP1A, CALM2, JPH2, ADRB3, DLG1, KCNQ1, GSTM4, DSC2, ZC3H12A, NPPA, JPH3, CALM1, JPH1, DSG2, ACE2, RGS2,
PKP2, JUP, CLIC2, SRI, CACNA1C, DSP, TRPM4, AKAP9, SLC9A1

Identifier: GO:0055117
Parent terms: is a regulation of striated muscle contraction; is a regulation of heart contraction
Regulates: regulates cardiac muscle contraction
Child terms with annotated genes: regulation of cardiac muscle contraction by calcium ion signaling (17); negative regulation of cardiac muscle contraction (3); positive regulation of cardiac muscle contraction (4); regulation of cardiac muscle cell contraction (19)
